Zic3 (zinc finger protein of the cerebellum 3) (part 1 of 2)
Mus musculus, TFLink, small- and large-scale evidence

Targets (6565):
Rbbp5, Dcph1, Gm20431, Grem1, Apol6, Mcam, Cacnb3, Fbln1, 1810024B03Rik, Fam171a1, Prrx2, Kctd9, Scube3, Cnp, Fam163b, Unc5c, Ccdc134, Slc35e2, Gpbp1, Dlx2, Snap29, Fam227b, Fbxw17, Abcg2, Dapk1,
Etfrf1, Ctr9, Pabir2, Mbtd1, Ago1, Strip2, Ankrd55, Hmg20b, Ppp4r3b, Arhgap1, Rps6kc1, Zfp583, Eri1, Trp53rkb, Ssmem1, Zeb1, Psmg1, Dcdc2a, Slc39a13, Zcchc2, Mrpl44, Eif1ad, Zc3h12a, Slc25a14, Jpt2,
Amigo2, Cox18, Dnajb4, Psmb3, Ipo11, Tigd5, Flt3l, Phf5a, Cast, Bahd1, Kiaa1522, Tulp4, Cabcoco1, Adamts7, Pja2, Osbpl1a, Hdhd3, Mxd4, Odad4, Polr3f, Fat1, Ptgr1, Smg1, Tmem64, Asb7,
Afap1l1, Eogt, Zfp397, Efemp2, Tns3, Il17rc, Uchl5, Parp12, Snrpd3, Nme7, Rgs21, Rgs12, Zfp959, Gpsm2, Mrpl48, Tmed1, Cpne4, Stat3, Def6, Zfp57, P4ha1, Lzts2, Rdh13, Nanp, Yes1,
Esf1, Slc29a1, Kat6a, Dmxl1, Abl2, Banp, H3-3a, Dok2, Ehmt2, Rps3a1, Rpl7, Arhgap18, Cul4a, Pdp2, Atosb, Gar1, Nfu1, Dnajb9, Josd1, Lsm10, Birc3, Tirap, Ipo5, P3h4, Camk1d,
Palld, Pard3, Lypla1, Asrgl1, Unk, Adcy3, Pfkfb3, Idh1, Snx33, Mxi1, Gm42878, Dcp2, Ptcd3, Oga, Klf10, Wrnip1, Lrrd1, Akap1, Pcbp3, Spink2, Alkbh2, Nkd2, Cog1, Macf1, Rfk,
Tnk2, Kcnc4, Pcmtd1, Anapc5, Dnajb6, Zfp687, App, Gphr, Slc38a12, Tmem63b, Glod4, Grn, Epha7, Pdgfa, Ccdc162, Cep170, Cdkn1a, Tnfrsf9, Usp32, Skic2, Pex16, Dync1i2, Ttc14, Eef1b2, Atp5pb,
Tcea1, Tm9sf2, Tet1, Gnai2, Tacc3, Dnajc15, Pdss2, Exoc4, Pten, Mrps26, Abraxas1, Rftn2, Slfn9, Psen1, Cibar2, Zar1, Thsd7a, Zfp629, Il15ra, Ca10, Nfat5, Ncstn, Cntnap1, Stx4a, Wfdc2,
Coa4, Tm2d2, Wbp2, Amdhd2, Col9a3, Memo1, Rab30, Dnajc7, Ncbp1, Lacc1, Ilrun, Cep170b, Dna2, Elac2, Npas2, Mthfd2l, Psmc3, Syt7, Mtor, Peli1, Nubp1, Slc39a3, Rab22a, Zfhx3, Sos1,
Kdelr3, Klhdc10, Bud31, Dnajb12, S100a4, Cacna1b, Osgin2, Trim23, Nup214, Rab2b, Tinf2, Ro60, Taf11, Serpine2, Ston1, Sptbn1, Spns2, Pih1d2, Agpat2, Gpr156, Srsf5, Zc3h4, Ift22, Fcho2, Znhit1,
Ccdc191, Sspn, Hcrtr1, Spsb1, Slc24a3, Rhobtb3, Polg2, Fbp1, Hemk1, Fubp1, Timm9, Clps, Limch1, Castor1, Ovca2, Gtf2i, Arhgap45, Leng9, Ddx60, Flnc, Gga3, Steap4, Clcc1, Dnajb1, Smad6,
Dusp19, Rbsn, Uba52, Usp19, Fbxo30, Itm2a, Rad23a, Magi2, Hdgfl3, Hs6st3, Ccdc97, Pcdh17, Emc7, Wdr90, Pdzd2, Nmnat1, Galnt17, Ttc39d, Myo1b, Ttbk2, Nav1, Phf21a, Coq4, Dph2, Pex19,
Fcor, Mllt11, Trip6, Ttc41, Ccdc148, Iws1, Retreg1, Rnf122, Slc39a6, Gpr153, Vwa5a, Bcs1l, Btbd10, Npm1, Kif21b, Eif4e, Bcl2l12, Acsl6, Fst, Ndufb8, Prss36, Ubxn6, Tnfaip6, Noc2l, Ddb2,
Rdx, Adipor2, Alg3, Pelo, Cadm3, Ciapin1, Atp6v1a, Zmym3, Nr2c1, Cdk17, Morc2a, Ubr3, Nwd1, Anp32a, Tnip1, Cib1, Zfp668, Rap1gap, Flii, Cbx7, Ube2b, Tpbg, Ybx1, Agfg1, Nopchap1,
Cdipt, Crem, Epo, Ido1, Slc39a14, Hyal2, Gfpt2, Txndc9, Tmem115, Etfb, Akr1b1, Lrp11, Ift46, Bloc1s2, Clta, Fam174b, Tha1, Plekho1, Calu, Fancd2, Commd1b, Grk4, Amotl1, Cog8, Nr2f2,
Arl1, Ggact, Ints2, Hivep2, Adamtsl1, Zbtb44, Mief2, Dcp1b, Calr4, Rc3h1, Kcns1, Cavin3, Lypla2, Myocd, Plekha2, Il1r1, Smg9, Lamtor2, Trpm6, Lars1, Cirbp, Dusp7, Usp8, Cog6, Nabp1,
Arrb2, Cpsf1, Dnai1, Cramp1, Pigb, Commd7, Ier5, Exoc3l4, Dcun1d1, Tuft1, Sra1, Btbd19, Tshz1, Prl3c1, Mms22l, Espn, Rab42, Tvp23a, Ift56, Cisd3, Ferry3, Prpf38a, Setd2, Sugt1, Actr3,
Il1rapl1, Cdh4, Serpine1, Bcl7b, Zfp3, Enpp4, Zswim9, Slc25a42, Rassf2, Rpl27, Scarb1, Qrich1, Zfp524, Dpf1, Psors1c2, Snx11, Nol4l, Ttll12, Ccna2, Gli2, Sema4c, Kdelr1, Kif15, Nudt9, Pigg,
Naa35, Lrrc8c, Chchd2, Fahd1, Vps13d, Ccdc30, Tcf7l2, Wdr48, Grk3, Mroh6, Sema3d, Cend1, Plod3, Mrpl9, Xpo1, Mapk7, Smpd3, Zswim3, Pum3, Atad5, Mmp25, Cacfd1, Fam13c, Zfyve1, Taok1,
Ttc21b, Nkiras1, Ssr2, Plekha8, Hvcn1, Ep300, Man1c1, Mthfsd, Gas2l3, Kmt5a, Ubc, Cdhr1, Rer1, Ftsj3, Slc1a5, Snrnp200, Mtap, Lima1, Ist1, Col4a5, Tmem121b, Gsk3b, Iqch, Clptm1l, Emp2,
Lgals7, Zc3h3, Fam162a, Ddx25, Timp2, Ubiad1, Ppm1h, Ube2f, Cldn4, Kars1, Wbp1l, Slc66a1, Agap3, Tasor, Srrm3, Slc23a2, Gm10295, Iqgap3, Cenpu, Ino80e, Cd37, Trpm7, Arhgef2, Ptn, Mcl1,
Rad52, Trp53i11, Pitx1, Ttc17, Eif5b, Alas1, Hcn4, Hnrnpd, Vit, Sacm1l, Kif5c, Acin1, Atxn7, Amotl2, Slc39a4, Cgn, Cpeb2, Aftph, Cadm1, Dusp12, Meak7, St3gal5, Igsf9, Alkbh3, B4gat1,
Hdac7, Lipe, Gatd1, Ppil4, Zdhhc5, Pla2g6, Hacl1, Itgb1bp1, Pnpo, Ccdc59, Ndufs2, Nanog, Rbm48, Rnf144b, Ints14, Ube2d1, Crlf3, Hif1a, Zdhhc14, Phtf1, Mcf2l, Cul4b, Zfp429, Supt7l, Speg,
Nnat, Dars2, Myl6, Ldha, Ccdc137, Mff, Apbb3, Iqck, Slc38a10, Ncoa5, Gpsm1, Ipp, Cenpl, Ska3, Mtmr6, Bbx, Dgkd, Jade1, Pde4d, Actn3, Pdzrn4, Zfp710, Pgap2, Ece1, Trex1,
Ankef1, Baz1b, Chst11, Twf2, Pigk, Celsr1, Mphosph9, Tppp, Hycc2, Snai2, Cdk2ap1, Fasn, Endov, Scrt1, Pacsin2, Gtf2f1, Usp13, Trim32, Nop58, Uhrf2, Gngt2, Atp5mc2, Fgfrl1, Drg2, Gck,
Lix1l, Eif2s1, Tsc1, Pole, Ppp1r13l, Vwc2l, Hes1, Ggnbp2, Nrros, Krt42, Clpb, Thbs1, Hscb, Asb6, Alg10, Grm2, Epcam, Mpnd, Entpd7, Nt5m, Tex14, Exosc8, Atad2, Pnrc2, Zbtb20,
Mrpl3, Ddx41, Syncrip, C2cd2, Slc35g1, Wbp4, Azi2, Tbrg1, Fgfr3, Akap7, Tmcc3, Rpl15, Tesk2, Lmntd1, Ppm1m, Plxnb2, Sox17, Selenow, Thoc2, Mplkip, Rdh11, Zfp446, Plekhg1, Lgr4, Eno1,
Fbxl5, Dlst, Ece2, E130114P18Rik, Zfp715, Il1rl1, Ppdpf, Nrp2, Rbms3, Glyr1, Capn5, Myo1e, Wdr53, Pdlim2, Gm10964, Ppip5k1, Gpr4, Klf8, Greb1l, Rbm25, Stmn1, Prkci, Trim26, Hars2, Dsn1,
Polr2b, Cds1, Rnase4, Otud3, Cox17, Lamtor3, Elovl4, Abca9, Naaa, Fam161a, Gne, Sugct, Tmem200c, Cdc37, Sumo2, Zfp334, Slc22a23, Rbm26, Gprc5a, Samhd1, Acot7, Rhbdf2, Tspan12, Ccdc136, Adamtsl5,
Vopp1, Cnbp, P3h2, Prpf6, Psma6, Cul9, Eln, Mdm2, Nop56, Nrxn1, Htra1, Gprc5c, Vezf1, Snip1, Sbno1, Plekha6, Ddit4, Sema6a, Dnaaf1, Fgfr1, Cdca5, Ogt, Klhl32, Akain1, Srsf6,
Amd1, Tsen54, Pou4f2, Nalf1, Znhit6, Slc30a5, Fundc1, Irf3, Grm1, Tagln2, Rps2, Chfr, Wipi2, Sod1, Fsip1, Rai1, Dnmt3a, Wnt16, Dact3, Ppp1r35, G3bp1, Grhl2, Lpo, Gas2, Tmtc2,
Fnip1, Prag1, Ski, Stx16, Cul1, Srgap2, Vav3, Sh3rf2, Tmco4, Arhgef28, Pitpnb, Tbrg4, Ndufb5, Ankrd37, Cwc27, Cmas, Ppp1r1b, Enpp1, Tnfsf10, Shroom3, Ubr5, Trnau1ap, Prkx, Rhoq, Nip7,
Ihh, Dram2, Sgpp2, Ndufaf5, Rheb, Hax1, Mrpl57, Nup42, Mgat4b, Rps17, Selenof, Sgk3, Top2a, Cdt1, Galnt2, Gata2, Adhfe1, Ly6g6e, Slc25a32, Cav2, Dpp8, Pnrc1, Marcks, Gdpgp1, Ccp110,
Dap3, Aplp2, Zfas1, Yipf5, Ints3, Leo1, Kif20a, Mmp11, Zeb2, Cdh2, Mrps9, Aak1, Pias3, Fry, Arhgap23, Tcf4, Ywhaq, Eif5, Slc68a2, Tti1, Agrp, Ndufaf8, Emp3, Prune2, Gng4,
Stk36, Fbxo22, Cdiptos, Pde8b, Ppfibp1, Rab10, Trappc8, Rcl1, Fndc7, Wdfy3, Itgb8, Trpv4, Taf1d, Tmem123, Camk2n2, Tmeff1, Tmem175, Ube2c, Ahdc1, Hif1an, Pank3, Mtmr2, Pusl1, Cldn34c1, Tmed5,
Hoxd3, Nfic, Slc27a3, Dnm1, Iqcc, Zfp106, Syt15, Dido1, Gulp1, Tmem117, Rabgap1l, Tmem101, Yars1, Epb41l2, Tacc2, Cass4, Haus1, Nrbp1, Tfr2, Efhd2, Sh3bp5, Ccdc43, Klc1, Polr2h, Abcf1,
Cmtm7, Pdzd4, Atrnl1, Vwa3a, Cenpb, Arhgef9, Tmem102, Sar1b, Arrb1, Chchd7, Xpo7, Oxsr1, Slco3a1, Grwd1, Pde4dip, Magi3, Gnpat, Msc, Arl2, Htr1d, Focad, Pdk1, Ccdc17, Cilk1, Pfdn5,
Akr1c19, Triobp, Prpf3, Map4k4, Fosb, Yipf4, Gnpda1, Ube2d2a, Fbxl8, Idnk, Slc39a7, Niban2, Rexo4, Syndig1, Bcam, Ttc22, Naa60, Mios, Tppp3, Daam1, Rps19bp1, BC029722, Zfp771, Smarcd3, Ldlrap1,
Bcap31, Wdr59, Arhgap42, Cdk20, Srsf7, Tnni1, Scmh1, Nudt4, Srm, Aldh4a1, Eps15, Mapk9, Tmem242, Zfp503, Pacs2, Uap1l1, Thoc6, Maskbp3, Csnk1a1, Kdm3a, Micos13, Cpq, Trim27, Galk1, Rhbdd1,
Irf2bp2, Csrnp2, AA474408, Sdhaf4, Skil, Lgmn, Gabarapl1, Rnf166, Nxph1, Atp5f1d, Mapre1, Pphln1, Pik3cb, Edc4, Hgsnat, Prmt7, Kat2a, Bscl2, Foxf1, Zfp11, Tmx4, Lgals3, Spmip7, Katnal1, Vkorc1,
Gfm2, Eif4e2, Ercc5, Sik2, Thra, Smc6, Pear1, Banf1, Fam133b, Tenm4, Them6, Jmjd6, Stard9, Ndufa6, Mark4, Septin11, Nbeal2, Akt2, Kif23, Slc7a10, Ndrg3, Pcgf5, Snx15, Eif4a1, Slc25a5,
Acvr1, Wbp11, Meaf6, Arap2, Abcb9, Krt81, Fkbp8, Mxd3, Sh3gl1, Tbp, Smoc1, Smtn, Abraxas2, Isoc2b, Cdc14a, Cmtr1, Tor1aip2, Edf1, Otud7a, Abcc4, Coro1a, Lrrn4, Rbm10, Bicdl1, Slc9a3,
Gemin7, Cped1, Abca4, Vwa2, Cyp4v3, Gtf2e2, Ltbp2, Trabd2b, Tm7sf2, Wrap53, Rpl7l1, Kazald1, Cyfip1, P2rx4, Tmcc1, Vmp1, Epb41l4b, Chd3, Zmat3, Arc, Clcn3, Iftap, Sema3f, Sqle, Fosl1,
Rtn4rl2, Atn1, Rab11fip1, Rbm15, Cfap77, Ascc2, Nfx1, Agbl5, Bcl7a, Il17d, Pemt, Tubgcp2, Nol11, Cdca7l, Rasgef1b, Krr1, Amigo3, Adamtsl2, Mtfr1l, Msl3l2, Ccdc138, Atp4a, Cst3, Ca7, Rasal2,
Tcl1, Frmpd1, Irx2, Marchf7, Nagk, Dnase2a, Apmap, Phldb2, Arl6ip5, Zfp952, Akr7a5, Usb1, Susd2, Mtmr14, Foxr2, Fignl1, Dgat2, Helz2, Enc1, Uevld, Tbc1d9, Cxadr, Proser2, Rere, Aco2,
Brf2, Tk1, Tmod2, Entpd1, Sntg1, Zfp398, Pomgnt2, Ppp2cb, Malsu1, Afg1l, Slc25a40, Frs2, Tox, Itpkb, Zfp24, Slc9d1, Itpk1, Emp1, Ep400, Mad2l2, Shfl, Zbtb39, Spry2, Gimap9, Trim44,
Tle3, Htr2a, Champ1, Trim25, Fgd4, Fam111a, Abca8b, Slc6a15, Rorc, Tank, Npy, Pnisr, Mturn, Med29, Map3k3, Timm10, Pierce2, Clns1a, Gnl3, Mbd3, Rnd2, Zbed6, Ilf3, Map3k8, Ptpn14,
Kctd15, Ccdc88a, Prdm2, Nos1ap, Osbp, Mob1b, Mrps2, Exoc8, Ing1, Ica1, Uqcc3, Suco, Riok1, Cbx2, Yaf2, Tgfbr3, N4bp2l2, Irak4, Smchd1, Atp10a, Eefsec, Armcx1, Agpat5, Ahsa1, Atxn3,
F3, Otud6b, Itgav, Glg1, R3hdm1, Fgf9, Samd14, Utp18, Alg12, Kctd10, Kctd7, Panx1, Thsd7b, Lvrn, Cep76, Rbm33, Ndufa12, Skida1, Ugdh, Hmcn1, Smad4, Hmgb1, Coxfa4, Nynrin, Tas2r129,
Adam22, Cnot12, Adam33, Zfat, Tesc, Pitpna, Ier3, A930004D18Rik, Top6bl, Pdrg1, Hs6st1, Lrrk1, Dimt1, Sin3a, Ccdc85a, Wif1, Stard6, St6galnac6, Cdk15, Slc26a2, Rps19, Chst13, Tulp3, Nme2, Rbm19,
Arhgef19, Eif4g3, Lmcd1, Rab3b, Ddr1, Exo5, Lhfpl2, Siah2, Ppp3ca, Pef1, L3hypdh, Dctn6, Atp8b2, Ubap2, Slc46a3, Nme4, Them4, E4f1, Tspan13, Nsl1, Srl, Fndc3b, Por, Ddx20, Pabpn1,
Agtpbp1, Tsc22d1, Uck2, Ca9, Gtpbp6, Ddb1, Zfp646, Bcl2, Cog4, Slc2a3, Rps15, Lats2, Dym, Pxylp1, Gucd1, Bpgm, Fbxo11, Ube2r2, Tapbp, Syk, Nosip, Zkscan17, Gas2l1, Megf6, Lamb2,
Zdhhc20, Pnkd, Ndrg1, Wwtr1, Smarcc1, Cdh24, Mtg2, Cct8, Eif4b, Rnf44, Cep112, Tmem260, Pa2g4, St8sia3, Mgll, Birc5, Ccno, Ten1, Slc12a4, Fam178b, Btg2, Fezf2, Rbck1, Coq8b, Casp2,
Vgll4, Sorcs2, Cldn11, Zfp462, Zbtb11, Cp, Frem1, Fbxo9, Necab3, Papola, Actl6a, Prkca, Prok2, Zfp949, Wdr91, Zfp839, U2surp, Dhx38, Tmem158, Rbbp4, Nol6, Copb2, Zbtb45, Lsp1, Ssr1,
Immp2l, Mef2c, Rest, Irgm1, Gcn1, Dnajb2, Clybl, Rab11fip3, Hmgb2, Kctd1, Dnaja3, Carns1, Paqr8, Rnf216, Hbp1, Tbk1, Zfp64, Scp2, Myef2, Snn, Ankrd13c, Slc25a23, Iqgap2, Scel, Rrp8,
Rhoc, Chek2, Dsg2, Ctu2, Tmem271rt, Tmem229b, Usp53, Rarg, Arih1, Mylip, Gm42688, Rfx4, Csrp1, Tmem201, Nol4, Gabpb1, Cyp2b19, Matcap1, Tor3a, Sp5, Elavl2, Fabp3, G3bp2, Zfp113, Saxo6,
Cnot2, Zc3hav1l, Fam167a, Fis1, Rbl1, Wnt5a, Jdp2, Cdadc1, Terf2ip, Gins1, Zfp560, Npr3, Erich1, 2010109A12Rik, Pfkl, Sp4, Tjp1, Gorasp2, Sirpa, Lhx4, Ptch2, Sbk1, Fem1a, Kcna3, Snx17,
Grifin, Rassf1, Bcl9l, Atp2a2, Drap1, Poldip2, Rps29, Bmpr1a, Tst, Sf1, Rgs5, Zwint, Ssu72, Fbxo8, Nmnat3, Ikzf5, Armc6, Rell2, Trp53inp2, Tcp1, Washc4, Entpd2, Oma1, AU041133, Mindy3,
Set, Pdgfc, Lrrc75a, Atp2c1, Casp7, Trak1, Lcorl, Dnaja4, Fbxo36, Pip4k2b, Cap1, Cnst, Tspan5, Slmap, Smg5, B3gnt9, Nisch, Susd6, Spaca1, Rcor1, Ift122, Pdzrn3, Slc66a2, L3mbtl3, Snx12,
Rnf126, Fkbp1a, Lrig1, Ttc3, Cryz, Tmem256, Ric8b, Creb3l2, Pdgfrl, Galnt10, Plekhf1, Hdgf, Slc38a6, Ramac, Ecsit, Vgll2, Sall4, Nipsnap3b, Smg8, Mtfr1, Ndc1, Podnl1, Plk2, Zfp958, Vegfc,
Sidt2, Cgrrf1, Wwp1, Adamts9, Pmp22, Hps1, Mknk2, Col19a1, Loxl3, 1700001O22Rik, Tbc1d7, Zbed4, Phactr2, Tex261, Tex10, Fbxw4, Sfpq, Cad, Ift140, Trap1, Gm10961, Tepsin, Slc2a6, Il17rd, Ap1b1,
Arfgap1, Ccnl1, Adgrl3, Ptpra, Mpzl3, Scaf11, Rnmt, Pipox, Ggt1, Emg1, Phf19, Mrps5, Zfhx4, Slc35c1, Sacs, Gm28308, Dus2, Pdp1, Pdzd8, Gabpb2, Nfkb1, Pcdhgb1, Prx, Pstpip1, Kansl1,
Tob2, Paip1, Emc3, Synm, Mageb3, Pdk2, Myl9, Fchsd1, Popdc1, Ibtk, Ogfod2, Hsd17b8, Map2k1, Pex11g, Morc3, Asah1, Sft2d2, Cep131, Rpl36a, 4930523C07Rik, Fbxw2, Tent4b, Imp4, Srfbp1, Gatc,
Dennd4b, Ankrd24, Klhl21, Slc1a2, Ndufa13, Ntn1, Dab2, Ephb6, Mrnip, Coil, Tmem147, Smarcad1, Dusp15, Sh3glb1, Scd2, Tmem43, Dus1l, Tmc6, Slit2, Ahcyl1, H2bc7, Ppp1r12a, B4galnt1, Cep290, Apaf1,
Hnrnpa2b1, Zdhhc6, Tmem26, Atp5pf, Cerk, Timm44, Mrps15, Hnrnpll, Fn1, Etv4, Emilin2, Son, Tent4a, Lin28a, Plekhm1, Zfp788, Tspan32, Pcdhgb5, Grk2, Rab13, Mars1, Ddhd2, Lztfl1, Zmym6, Rusc2,
Thg1l, Haspin, Sde2, Wwc2, Tmem100, Ccnq, Mbnl1, Txndc15, Igfbp2, Cracd, Tpd52l1, Sptan1, Fbxl19, Alx3, Zap70, Mon1a, Csgalnact1, Dpf2, Dnaja1, Mcee, Nherf1, Hoxa3, Acap3, Hspe1, Fubp3,
Zzz3, Fam78b, Gys1, Ar, Lrfn4, Stradb, Kiaa0895, Bsg, Nradd, Kifc1, Il6st, Pbld1, Chd2, Epb41l5, Srsf1, Prkcz, H2ac15, Srxn1, Wdr6, Crebrf, Npnt, Mtus2, Fbxo10, Loxl4, Pkm,
Uqcc2, Hs3st3a1, Gm43552, Tlnrd1, Ptms, Guf1, Fastk, Zkscan5, Zmpste24, Ano4, Setbp1, Myo6, Pde4a, Frzb, Ripk1, Sinhcaf, Pgpep1, Zbtb24, Tmem132a, Mt3, Ctu1, Ccdc88c, Ccnd1, Lzic, Srgap3,
Zhx2, Adk, Sez6, Hmbox1, Rgcc, Ezr, Tsen15, Cav1, Numb, Rara, Sf3a3, Caprin1, Lingo1, Kin, Kcnh3, Gsto1, Lrsam1, Trip4, Mrpl55, Rab11fip2, Cnep1r1, F5, Trdmt1, Mical1, Srcap,
Mdfic, Gm28047, Luc7l, Gm14137, Pcgf1, Shmt1, Bend7, Fam13b, Dagla, Col27a1, Gnb1, Azin1, Lmbr1, Ubxn8, Stat5b, Arf3, Nfkbid, Pllp, Ndufs4, Uap1, Ino80d, Ets2, Nolc1, Nudt1, Mpi,
Irag2, Slc2a10, Mfap2, Gnb2, Kirrel3, Cpped1, 4933424G06Rik, Marveld1, Cdk19, Lrrc1, Vma22, Zswim4, Pym1, Tsr3, Prob1, Pan3, Cks1b, Hipk2, Plcb1, Ogg1, Acsl1, Map3k11, Ndufv1, C1qtnf3, Abca7,
Rpl10a, Ptgr3, 9130213A22Rik, Sema3e, Ubl4a, H4c1, Bhlhe41, Ercc3, Zfp148, Vps28, Park7, Ranbp2, Tle5, Copa, Mpc2, Tnfrsf13c, Cald1, Rps6ka1, Mllt6, Fut10, Iqank1, Pla1a, Apoe, Fkbp15, Rwdd1,
Lama3, Ptgr2, Cnbd2, Specc1, Btf3l4, Rock2, Rmdn1, Bloc1s6, Gsdmd, Dbi, Tma16, Llgl2, Tmem126a, Ebf1, Ptger4, Bcl3, Gm29427, Spsb3, Ninl, Primpol, Etnk1, Pih1d1, Nadk2, Dapk3, Sdhaf3,
Flna, Zkscan16, Lratd1, Usp20, Ksr1, Gpr45, Chmp2a, Sowahc, Drd4, Aagab, Kri1, Fyn, Sack1h, Mrpl35, Mcm4, Ackr3, Zbtb4, Creb3, Wasl, Rhod, Fbf1, Qser1, Slc40a1, Cd24a, Slc25a36,
Zkscan2, Myh10, Cdk5rap2, Gm973, Ano6, Otop1, Sms, Gatb, Esrrb, Plekhg3, Cdkl3, Dph5, Trmt2a, Irf2, Cdkn2aip, Eef1d, Ppt2, Hsf1, Ctxn2, Elp2, Pkig, Mrpl40, Drc2, Prdx6, Tpr,
Plekha7, Wsb1, Aimp2, Bcas3, Mrpl34, Telo2, Mrpl49, Gmeb2, Hmgn3, Macrod1, Tuba8, Rad54l, Sdad1, Fign, Ppp1ca, Mtmr9, Zfp385b, Neu2, Rnf125, Cd80, Dusp13, Ube2j1, Rab1a, Tmem63a, Trappc2l,
Krt13, Nucb2, Wdr3, Vezt, Api5, Ncoa1, Tchp, Maged2, Dab1, Junb, Rps8, Gtf3c4, Setdb2, Lpp, Cby1, Abcb8, Shank2, Ctdsp1, Cspp1, Adnp, Tkt, Abi2, A430033K04Rik, Man2a2, Tifa,
Tnfsf12, Pcna, Zcchc14, Ptpa, Ift70a1, Hoxd8, Atp6v1h, Tuba1a, Mis12, Asxl2, Lyrm7, Celf1, Pus3, Usp15, Fabp7, Exoc2, Zfp606, Greb1, Ate1, Wdfy1, Scrn3, Mindy2, Utp14b, Nrxn3, Mnt,
Abr, Ccdc174, Polr1a, Carf, Rprd1b, Ppp6r3, Tdh, Bcl2l1, Wdr25, Cat, Dnttip2, Sec22b, Usp49, Gnpnat1, Senp5, Mphosph8, Gabrb3, Prkce, Fah, Dnai7, Lcor, Fbh1, Snrnp35, Fam169a, Syne1,
Nsfl1c, Slc25a29, C130032M10Rik, Zhx1, Osgin1, Dmap1, Ggt7, Mfap3l, Cnot8, Riox2, 2310061I04Rik, Med6, Cep95, Hpca, Crip1, Rbbp7, Ncbp2, Sf3a2, Cdc16, Zfp385a, Hecw2, Ndufc2, Cthrc1, Vps37d, Napepld,
Trim46, Lekr1, Errfi1, Nppb, Golga7, Cfap251, Ccdc28b, S100a10, Gtf3c6, Rnf149, Prcp, Osbpl8, Dlg1, Slc35b2, Cdr2, Tmtc3, Naa30, Fcrlb, Ppa1, Rpa3, Mettl23, Lasp1, Pbx3, Prr18, Ccnd2,
Vamp3, Mynn, Hspb6, Ankmy2, Stag1, Dnajc11, Irs2, Trim67, Ipo8, Pik3r3, Eif3g, Arid1a, Klhl22, Gamt, Lpgat1, Aldh2, Pvr, Dusp1, Esr1, Myo19, Mnat1, Homer1, Frg2f1, Gm2a, Ddx31,
Fgf1, Cd63, Frat1, Ptdss2, Micall2, Kctd2, Pds5b, Mnmip1, Cobl, Chd1, Mapk4, Ankrd33b, Mettl21a, Nrp1, Hnrnpr, Tbc1d10c, Sptssa, B3gnt2, Tcf25, Gm5444, Lrrc24, 9430015G10Rik, Dpp7, Paip2, Lrrc57,
Hnrnpul1, Bmf, Kif5a, Ccdc57, Sgo2b, Zfp746, Nr2f6, Qdpr, Limk2, Vars1, Hat1, Lig1, Lama1, Nadk, Cd81, Thap12, Syde2, Nkain4, Lfng, Chst5, Slc30a9, Msantd2, Tfap2c, Timp3, Uba5,
Fam110c, St7l, Endod1, Dgcr6, Slc7a6os, Bms1, Sptb, Tmem234, Magohb, Rhpn2, Actn1, Dnajc27, Rps20, Sumo3, Efemp1, Rgs22, Fbxo47, Pcdh10, Fbxw8, Nr1h2, Cnpy1, Ctnna1, Zfpm2, Zfp825, Thoc1,
Yy1, Arl4c, Sprtn, Hck, Bad, Ccl2, Gpi1, Enah, Thbs3, Scn4b, Prss57, Hmgb3, Kmt2d, C2, Orai1, Myl12b, Tor2a, Polr2l, Lama4, Nras, Ddr2, Nucks1, Ip6k1, Klhdc2, Foxp1,
Lsg1, Ktn1, Zfp41, Acad9, Pde3a, Mov10, Aup1, Rpl13a, Snx1, Mzf1, Zfp667, Cage1, Dnajc8, Col15a1, Pik3ap1, Slc30a10, Macrod2, Sirt2, Slc45a3, H6pd, Azin2, Snrnp70, Git2, R3hdm2, Sox7,
Irx6, P3h1, Hibadh, D3Ertd751e, Ap4m1, Trim68, Anapc1, Zscan25, Hoxa9, Kctd12, Ebpl, Ttc13, Taf10, Raph1, Arl6ip4, Terf2, Ldb1, Ctsc, Tstd2, Cryab, Ssbp1, Osbpl10, Ptges2, Tcf3, Crot,
Acp6, Tpt1, Armcx4, Mastl, Ogdh, Ptp4a1, Cxcl11, Csnk1g2, Shcbp1l, Nectin3, Ubn1, Smim8, Eloa, Fam98b, Ptpn3, Tmem14c, Polr3e, Ckb, Tpm1, E030030I06Rik, Dolk, Toe1, Rexo5, Dut, Mef2d,
Zdhhc7, Fanci, Ddias, Camk2a, Dynlrb1, Arpc4, Wdr86, Plaa, A930002H24Rik, Arfgef1, Rpl37, Mapkapk5, Gnas, Dab2ip, Ubac2, Cycs, Tjp2, Anxa2, Wnt11, Scyl1, Scaf4, Zc3h7a, Pdap1, Map1lc3a, Atf3,
Eif3i, Tial1, Tfam, Ift38, Ndufs7, Dpy19l1, Ubr4, Slco1a5, Alcam, Gm37240, Nfatc4, Pxmp2, Pcbp4, Ulk4, Sf3b3, Hexa, Prn, Flad1, Mims1, Prkar1b, Akip1, Kl, Atp5f1c, Get1, Sfta2,
Stambpl1, Cc2d2a, Lhb, Prox1, Cacna1a, Keap1, Vps26b, Rmnd5a, Sdc2, Znrd2, Hk2, Slc17a6, Csk, Ark2c, Myo5a, Rraga, Fem1b, Spryd4, Ulk2, Arhgef39, Zfp706, Pcid2, Yipf6, Ptbp1, Xpot,
Pigw, Lrrc15, Nop2, Cyp1b1, Oaf, Prrc2b, Med25, Rint1, Ambra1, Itpkc, Fdx2, Anapc10, Zfp655, Plagl1, Epb41l1, Gsx1, Vrk1, Runx1t1, Snx21, Large2, Stk25, Tecrl, Brca2, Cdc42ep3, Zbtb37,
Fam162b, Epc1, Fam72a, Fbxo25, Fkbp5, Nln, Ush1g, Synpo, Akt3, Fzd7, Tmem18, Gm29394, Macroh2a1, Mrps18c, Prodh, Slc61a1, Pygl, Apba3, Pomgnt1, Pde7b, Snx3, Sdk2, Kbtbd11, Gins3, Ttc28,
Zfp1006, Lrmda, Ncbp2as2, Ghr, Nol9, 2700049A03Rik, 4930408O17Rik, Bdh1, Setd1a, Rnf123, Fbln5, Slc41a2, Klhl20, Cep162, Egflam, Zfp105, Bambi, Gpr176, Zfp202, Slc7a9, Polr3gl, Lemd2, Ctbp2, Afg2a, Ubfd1,
Clcn2, Ensa, Mrpl32, Elk3, Atl1, Iqce, Nop16, Vps51, Armc7, Npw, Clip3, Syt6, Pprc1, Cyth1, Pbx2, Parva, Atg2a, Lrrc8b, Shisa5, Nkain2, Sox9, Flywch1, BC106179, Lrrc72, Crcp,
Dynll1, Pard6g, Kank4, Vpreb1a, Acot11, Aif1l, Tmed3, Pigo, Arpp21, Chp1, Antxr2, Ifitm3, Tbc1d13, Tdrkh, Myorg, Ormdl1, Chka, Sfmbt1, Patz1, Zfp963, Tmco1, Alg6, Ak6, Hnrnpf, Sh3glb2,
Dnajc10, Ptrh2, Rprd2, Fgfr4, Fto, Polr2c, Txndc5, Ppp1r37, Dcdc2b, Rbx1, Diaph1, Crabp2, Efr3b, Kbtbd6, Lrrc38, Agfg2, Pcif1, Nrep, Rnaseh2b, Shoc2, Mea1, Ube2t, Ccz1, Rprm, Bok,
Slc33a1, Dars1, Ssh2, Zkscan3, Nfil3, Ifitm1, Sgta, Arvcf, Epn3, Lyrm9, Maea, Lrriq4, Slc60a2c, Dusp28, Cebpb, Tnfaip1, Zfp367, Arl13b, Tm4sf1, Arl8a, Dhrs13, Mrtfb, Iah1, Sh3rf3, Aimp1,
Pacsin3, Chd9, Tnrc6b, Cyp51, Reck, Rpl39l, Socs5, Repin1, Zdhhc18, Xtbd1, Atp1a1, Creld2, Tnc, Eml4, Col13a1, Rsph3b, Hlf, Glt28d2, Slc30a7, Sfxn2, Per1, Gfer, 1810010H24Rik, Zfp663, Klhdc3,
Scml4, Mob2, Arrdc3, Timm29, Lsm11, Ap3s2, Brcc3, Npc1, Fbxl16, Foxo6, Get4, Tspan17, Kcnab3, Ss18, Foxm1, Dyrk1a, Polr3b, Psmd11, Tada3, Tyw5, Tfdp2, Nit2, Dpm1, Dclre1a, Tmem38a,
Snrnp27, Drd1, Mettl5, Chst8, Eif2ak1, Nkapd1, Yap1, Dcaf13, Trim24, Mpzl1, Pafah1b1, Prdm14, Manea, Marchf1, Hr, 4931429L15Rik, Gkap1, Etv5, Cog2, Gstcd, Dnm1l, Itsn2, 9530068E07Rik, Cln8, Zfyve9,
Gls2, Cuedc1, Ddx59, Atxn7l2, Fam110a, Il11ra1, Umps, Sdccag8, Spata1, Zc3h12c, Gmfb, Col6a5, Wdr35, Osmr, Camk2n1, Hnrnpc, Pik3r1, Ncs1, Gm10699, Ramp1, Stoml2, Zfp619, Fchsd2, Ptgfrn, Slc6a6,
Miga2, Acot1, Gdf9, Bcl2l13, Cblb, Cd276, Map3k6, Zfp229, Fibp, Extl2, Atp5mj, Fras1, Taf6l, Atf7ip, Sugp2, Kctd13, Aldh7a1, Ophn1, Zfp975, Scn1b, Atp1b3, Klhl24, Tmem184b, Chd7, Dync2i1,
Ptpn21, Hsf2, Cdk1, Rdh10, Cnpy3, Arhgef18, Raet1e, Myadml2, Copb1, Zhx3, Mmp28, Elovl7, Mast3, Vps36, Dusp9, Pars2, Sox5, Cecr2, Timm50, Dpp9, Slc15a4, Mapk3, Zbtb17, Vapa, Pabpc4,
Gm5475, Zfp26, Kbtbd3, Chmp6, Cd47, Kdm4c, Mtres1, Zfp764, Ccdc25, Slc4a1ap, Ip6k2, Pigm, Ghitm, C1ql4, Cyc1, Phlpp2, Zfp719, Gfra1, Gpx1, Jade3, Gtf2b, Gart, Kmt2b, Abhd12, Wdr26,
Ccdc83, Nup188, Lbr, Laptm5, Psma7, Scamp4, Emid1, Gpld1, Nucleolin, Gtse1, Smurf1, Trp53, Senp3, Hnrnph1, Top3b, Parp8, Cep70, Hoxa1, Prnd, Hells, Etfa, Hmga2, Cct2, Fam90a1b, Insyn2a,
Afg3l1, Snx19, Arhgap28, Ift52, Prkaa1, Pla2g15, Scx, Arhgap32, 4930519P11Rik, Capns1, Stk32a, Zbtb7c, Chmp5, Haus4, Rnf7, Magoh, Gclm, Rnf214, Cotl1, Elp3, Taf3, Atf7, Agl, H2ax, Ankrd9,
Insr, Emc8, Uggt1, Foxred1, Phf14, Abhd16a, Tpm3, Pidd1, Ufm1, Slc68a1, Mtcl1, Naxd, Fastkd3, Tes, Nt5c3, Selenov, Furin, Stk39, Pnpla3, Snrpe, Clcn5, Mdm4, Slc25a45, Atg12, Blzf1,
Tprn, Coprs, Il3ra, S1pr1, Gspt1, Fitm2, Rnf38, Tlk2, Tatdn3, Tbl2, Cox11, 4933427D14Rik, Svop, Mrps12, Rab4a, Tmem129, Larp7, Spag7, Wdr43, Tmem170, Ect2, Oxld1, Pfkfb2, Ccdc163, Pde10a,
Mrps27, Dock5, Epha5, Emc6, Calm1, Atp1b1, Atp1b2, Zfp532, Fbxo27, Brpf1, Crip2, Chrnb2, Vwa1, B3galt1, Derl2, Prkacb, Trib1, Xbp1, Dennd10, Isy1, Plaat5, Bin1, Pabir1, Tradd, Cbs,
Myo10, Cox4i1, Hyou1, Gpr85, Plcb4, Eif2b4, Sort1, Ucp2, Prpsap1, Pimreg, Pdia3, Gm9925, Maml1, Eif3b, Mex3b, Cx3cl1, Zfp282, Pde8a, Szt2, Bop1, Cxxc5, Slc17a5, Psd3, Akt1, Tsc22d3,
Tafa3, Amacr, Arl14ep, Cacna2d3, Il10rb, Cbln1, Pou5f1, Zkscan8, Nckap5l, Gm9949, Gpbp1l1, Elk4, Barhl1, Smad3, Virma, Adcy9, Mterf3, Ywhaz, Nipbl, Cntnap4, Tubb5, Vamp4, Med15, Cdh1, Hars1,
Ints5, Dcaf10, Atp6v1c2, Cand1, Cdnf, Runx2, Wnt2b, Zxdc, Kremen1, Rplp0, Large1, Dtwd1, Nemp1, Cox15, Capza1, Hsp90ab1, Atpaf2, Prss35, Hapln4, Hjurp, Oxct1, Foxp2, Zfp410, Abhd13, Pigz,
Atp5mc3, Prickle1, Gpank1, Orc5, Pex3, Tspan3, Ccdc47, Evi5, Ormdl3, Pdlim5, Map2k2, Fam151b, Flot1, Fdx1, Pkdcc, Zfp444, Kifc5b, Polr2j, Fbxo21, Fut4, Osr2, Slc25a13, St3gal6, Ube2g1, Tbx20,
Kpna6, Edil3, Mrps7, Fam169b, Rab12, Iqgap1, Asb15, Ncor2, Gm37988, Tsc22d4, Fbxo44, Gosr2, Ruvbl1, Mrpl51, Tnfrsf23, Msl2, Ccdc77, Ypel1, Ank2, Sri, P2ry1, Actr1b, Chpf, Lpcat4, Coxfa4l2,
Tsc22d2, S100b, Vti1a, Cacna2d2, Brd8, Itga4, Wwox, Hgs, Jmjd7, Siae, Lclat1, Yjefn3, Baz2b, Tpst2, Oscp1, Rbm4b, Tet3, Esrp2, Dstn, Uqcrc2, Top1, Tnfrsf1a, Mycl, Mis18a, Trim7,
Dpp4, Tusc1, Nabp2, Mttp, Pde1c, AI854703, Gpr37, Reep3, Zfp260, Bmpr2, Fbxo32, Ythdf3, Agap1, Vcpkmt, Kif17, Gyg1, Clmn, Slc25a1, Psmd5, Psap, Klhl15, Txnrd1, Dst, Zfp423, Zranb2,
Id2, Aig1, Zfp536, Ak3, Zbtb1, Mapkapk2, Timcc, Cdca2, Atp9a, Sirt4, Fut8, Fam168a, Parp2, Zbtb40, Robo4, Aqr, Kcnip4, Wdr37, Vegfd, Zfp407, Cox10, Tomm6, Elfn2, Tzmp1, Stc2,
9130008F23Rik, Aph1a, Marchf4, Adgrg5, Ginm1, Nckap1, Rrm2, Als2, Mrpl58, Zfp62, Tmem198, Tomm70a, Mpp7, Ptpru, Mettl26, Arhgef12, Gzf1, Elf4, Haghl, Prr3, Sh3rf1, Pex13, Laptm4b, Atraid, Vps52,
Selenop, Itih4, Zfp639, Ppp1r9b, Map3k7, Cbfb, Trio, Chst12, Nfyb, Syt13, Dcaf8, Fbxo2, Ap1g1, Zscan22, Eri2, Ints4, A730061H03Rik, Ryr2, Poln, Ppfibp2, Tmem120a, Septin2, Ciart, Cops2, G0s2,
Ca3, Polq, Sgk1, Litaf, Ppp1r36, Zfp644, Sertad2, Fancl, Mif4gd, Zfp622, D930048N14Rik, Cmtm3, Rpgrip1, Dtd1, Pxdc1, Tsnax, Pms2, Sir2l1, Srrm2, Jak3, Asap2, Epha2, Skor1, Mtg1, Spata24,
Stxbp1, Ppara, Cdca3, Rpgrip1l, Zdhhc3, Zfp358, Ripply1, Abtb2, Gtf2h1, Xpo6, Ugp2, Gadd45g, Alg8, Madd, Dstyk, Polr1d, Zbtb7a, Gli3, Utp3, Noct, Kcnq1, Lonp2, Nup35, Fbxo33, Kctd5,
Ric8a, L1td1, Rps6ka5, Aldh18a1, Sox12, B3galnt2, Usp47, Cpsf2, Drc10, Bltp3a, Entpd6, Stag3, Srp68, Mapre2, Tbcd, Psmc2, Vegfb, Rbpjl, Gng2, Utp15, Fap, Pheta2, Mrpl42, Frmd6, Sema3g,
Eif4g2, Rpusd2, Gbgt1, Sun1, Tsga10, Tsnaxip1, Rala, Shprh, Eeig2, Ankra2, Vrtn, Zc3h18, Nop53, Llgl1, Hira, Rtca, H60b, Insm1, Piezo1, Vti1b, Faap20, Btaf1, Ttpal, Mrpl12, Nanos1,
Scg2, Ugt1a6b, Pitrm1, Setx, Ncald, Aktip, Sulf1, Stau2, Raf1, Slc12a2, Smpd1, Spcs1, Lix1, Slc35g2, Rasgrp2, Purg, Dzip1l, Slc25a38, Usp22, Rhno1, Zfp874a, Galk2, Ube2z, Teddm2, Nmnat2,
Ufd1, Tmcc2, Agrn, Cdc7, Metrnl, Mta2, Snapc1, Opa3, Nnt, Hipk1, Stard13, Det1, Casz1, Naprt, Tmem9b, Stk38l, 4930503L19Rik, Plcb3, Setd6, Spag4, Dhx32, Ttc39b, Stn1, Sema6c, Lin37,
Zdhhc4, Capzb, Nfkbia, Rhog, Hyi, Gm10762, Mark2, Nt5e, Anxa5, Mob3b, Zbtb35, Chrna9, Sipa1, Rsbn1, Cdc42bpg, Scrn1, Kcnab1, Klhdc8b, Sema5b, Rarb, Nudt8, Spc25, Ccdc157, Pin1, Atf1,
Psme1, Maneal, Abcd3, Kcnk13, Glrx3, Med18, Ntrk2, Gprin3, Calr, Stim1, Mrpl47, Cops8, Ddx51, Ptgfr, Ca14, C1qtnf5, Pced1a, Tcf12, Coq2, Clic1, Letm1, Slf1, Otx1, Tas1r1, Cebpd,
Nsrp1, Itga2b, Phf23, Ets1, Stat5a, B3glct, Synj1, Mcoln1, Tmem50a, Atrn, Ufsp2, Stt3b, Dgke, Rhof, Plscr1, Rxylt1, Lrig3, Rpl14, Rad51ap1, Atg5, Arhgap31, Xrn2, Spp1, Trim59, Odf2,
Zpr1, Dzip3, Haus6, Rffl, Rita1, Tbc1d5, Rac3, Stard5, Usp42, Lrpprc, Jkamp, Mex3d, Zzef1, Hs3st5, Taf12, Map2k6, Zc3hc1, Zfp85, Mrpl15, Trip12, Slain2, Usp40, Bcar3, Abce1, Tamalin,
Meox2, Cops7b, Pik3cd, Cachd1, Vgll3, Piezo2, Arid3b, Rph3a, Mphosph6, Nr4a2, Eya1, Eif2a, Tent2, Nt5c1a, Prkag1, Six5, Etv6, Meis3, Ddah2, Adam10, Kdm4a, Blvrb, Frg1, Plce1, Arfgef3
